# Peritubular Capillary Endothelial cell - Kidney

Organism: Homo sapiens
Source: Enrichr library HuBMAP ASCTplusB augmented 2022
Set type: marker genes of a cell type
Resource: https://hubmapconsortium.github.io/ccf-asct-reporter/

Genes (103):
- A2M (alpha-2-macroglobulin)
- ACSM2A (acyl-CoA synthetase medium chain family member 2A)
- ACSM2B (acyl-CoA synthetase medium chain family member 2B)
- ADGRF5 (adhesion G protein-coupled receptor F5)
- ADH1B (alcohol dehydrogenase 1B (class I), beta polypeptide)
- AEBP1 (AE binding protein 1)
- APLNR (apelin receptor)
- APOD (apolipoprotein D)
- ARHGEF15 (Rho guanine nucleotide exchange factor 15)
- ASPA (aspartoacylase)
- ATP6V0D2 (ATPase H+ transporting V0 subunit d2)
- BGN (biglycan)
- BSND (barttin CLCNK type accessory subunit beta)
- C1QTNF5 (C1q and TNF related 5)
- C7 (complement C7)
- CCL14 (C-C motif chemokine ligand 14)
- CCN4 (cellular communication network factor 4)
- CD248 (CD248 molecule)
- CD34 (CD34 molecule)
- CD93 (CD93 molecule)
- CDH5 (cadherin 5)
- CLEC14A (C-type lectin domain containing 14A)
- CLEC1A (C-type lectin domain family 1 member A)
- CMKLR1 (chemerin chemokine-like receptor 1)
- COL15A1 (collagen type XV alpha 1 chain)
- COX7A1 (cytochrome c oxidase subunit 7A1)
- CRHBP (corticotropin releasing hormone binding protein)
- CYP4A11 (cytochrome P450 family 4 subfamily A member 11)
- CYYR1 (cysteine and tyrosine rich 1)
- DCN (decorin)
- DNASE1L3 (deoxyribonuclease 1L3)
- ECSCR (endothelial cell surface expressed chemotaxis and apoptosis regulator)
- EMCN (endomucin)
- ENPP6 (ectonucleotide pyrophosphatase/phosphodiesterase 6)
- ERG (ETS transcription factor ERG)
- ESM1 (endothelial cell specific molecule 1)
- EXOC3L2 (exocyst complex component 3 like 2)
- F11 (coagulation factor XI)
- F13A1 (coagulation factor XIII A chain)
- FAM107A (family with sequence similarity 107 member A)
- FGD5 (FYVE, RhoGEF and PH domain containing 5)
- FHL5 (four and a half LIM domains 5)
- FMO2 (flavin containing dimethylaniline monoxygenase 2)
- FMO3 (flavin containing dimethylaniline monoxygenase 3)
- G6PC1 (glucose-6-phosphatase catalytic subunit 1)
- GALNT15 (polypeptide N-acetylgalactosaminyltransferase 15)
- GGT5 (gamma-glutamyltransferase 5)
- GIMAP1 (GTPase, IMAP family member 1)
- GIMAP4 (GTPase, IMAP family member 4)
- GIMAP5 (GTPase, IMAP family member 5)
- GIMAP6 (GTPase, IMAP family member 6)
- GIMAP7 (GTPase, IMAP family member 7)
- GIMAP8 (GTPase, IMAP family member 8)
- GJA4 (gap junction protein alpha 4)
- GNA14 (G protein subunit alpha 14)
- GPR4 (G protein-coupled receptor 4)
- HRG (histidine rich glycoprotein)
- IRAG1 (inositol 1,4,5-triphosphate receptor associated 1)
- KDR (kinase insert domain receptor)
- KNG1 (kininogen 1)
- LDB2 (LIM domain binding 2)
- LRRC32 (leucine rich repeat containing 32)
- LYVE1 (lymphatic vessel endothelial hyaluronan receptor 1)
- MGP (matrix Gla protein)
- MMRN2 (multimerin 2)
- MRC1 (mannose receptor C-type 1)
- MYCT1 (MYC target 1)
- NOSTRIN (nitric oxide synthase trafficking)
- NOTCH4 (notch receptor 4)
- NOX4 (NADPH oxidase 4)
- NPR3 (natriuretic peptide receptor 3)
- PALMD (palmdelphin)
- PCDH12 (protocadherin 12)
- PECAM1 (platelet and endothelial cell adhesion molecule 1)
- PIPOX (pipecolic acid and sarcosine oxidase)
- PLG (plasminogen)
- PLVAP (plasmalemma vesicle associated protein)
- PRELP (proline and arginine rich end leucine rich repeat protein)
- RAMP3 (receptor activity modifying protein 3)
- RERGL (RERG like)
- RHOJ (ras homolog family member J)
- RNASE1 (ribonuclease A family member 1, pancreatic)
- RNF152 (ring finger protein 152)
- ROBO4 (roundabout guidance receptor 4)
- RP11-690G19.4
- SCNN1G (sodium channel epithelial 1 subunit gamma)
- SELP (selectin P)
- SHE (Src homology 2 domain containing E)
- SLC13A1 (solute carrier family 13 member 1)
- SLC13A2 (solute carrier family 13 member 2)
- SLC22A2 (solute carrier family 22 member 2)
- SLC47A2 (solute carrier family 47 member 2)
- SLC5A10 (solute carrier family 5 member 10)
- SPARCL1 (SPARC like 1)
- TEK (TEK receptor tyrosine kinase)
- TFEC (transcription factor EC)
- THY1 (Thy-1 cell surface antigen)
- TIE1 (tyrosine kinase with immunoglobulin like and EGF like domains 1)
- TMEM213 (transmembrane protein 213)
- TRPM3 (transient receptor potential cation channel subfamily M member 3)
- UMOD (uromodulin)
- UPB1 (beta-ureidopropionase 1)
- VWF (von Willebrand factor)
